# Nonarteritic anterior ischemic optic neuropathy

Organism: Homo sapiens
Source: Human Phenotype Ontology gene annotations

An acute condition characterized by sudden visual loss (usually discovered in the morning), optic disc edema at onset, optic disc-related visual field defects. Nonarteritic anterior ischemic optic neuropathy can be associated with flame hemorrhages on the swollen disk or nearby neuroretinal layer, and sometimes with nearby cotton-wool exudates.

Genes with this phenotype in their diseases (2):
- NOTCH3 (notch receptor 3): cerebral arteriopathy, autosomal dominant, with subcortical infarcts and leukoencephalopathy, type 1 (OMIM:125310)
- GP1BA (glycoprotein Ib platelet subunit alpha): non-arteritic anterior ischemic optic neuropathy (OMIM:258660)

Identifier: HP:0007634
Synonyms: Nonarteritic anterior ischaemic optic neuropathy
Parent terms: is a Optic neuropathy
